# ZFP82 (ZFP82 zinc finger protein)

Organism: Homo sapiens
Source: GTRD 20.06
Method: at least one ChIP-seq meta-cluster of the factor in the promoter, -1000 to +100 bp from the transcription start site

Bound genes (52):
- MRNIP (MRN complex interacting protein)
- ENSG00000276784
- DRG2 (developmentally regulated GTP binding protein 2)
- ZNF746 (zinc finger protein 746)
- ENSG00000275386
- SNX14 (sorting nexin 14)
- SF3A3 (splicing factor 3a subunit 3)
- ENSG00000263963
- UBXN4 (UBX domain protein 4)
- ENSG00000213731
- DYNC2I1 (dynein 2 intermediate chain 1)
- ENSG00000213204
- ENSG00000188280
- PRSS16 (serine protease 16)
- DNAJC25 (DnaJ heat shock protein family (Hsp40) member C25)
- WEE2-AS1 (WEE2 antisense RNA 1)
- CARD8 (caspase recruitment domain family member 8)
- E2F2 (E2F transcription factor 2)
- LINC01775 (long independently transcribed non-coding RNA 1775)
- MTCO3P12 (MT-CO3 pseudogene 12)
- PSPN (persephin)
- SSBP1 (single stranded DNA binding protein 1)
- RPL18P10 (ribosomal protein L18 pseudogene 10)
- DNAJC25-GNG10 (DNAJC25-GNG10 readthrough)
- ENSG00000274430
- CCDC180 (coiled-coil domain containing 180)
- FANCA (FA complementation group A)
- WDR11 (WD repeat domain 11)
- MROH1 (maestro heat like repeat family member 1)
- MRPS31P5 (mitochondrial ribosomal protein S31 pseudogene 5)
- COX16 (cytochrome c oxidase assembly factor COX16)
- WDR11-DT (WDR11 divergent transcript)
- INTS14 (integrator complex subunit 14)
- MTND5P11 (MT-ND5 pseudogene 11)
- AURKAIP1 (aurora kinase A interacting protein 1)
- TMEM242 (transmembrane protein 242)
- FBLIM1 (filamin binding LIM protein 1)
- NDUFS7 (NADH:ubiquinone oxidoreductase core subunit S7)
- AC011466.1
- ENSG00000230021
- VPS51 (VPS51 subunit of GARP complex)
- ENSG00000124224
- CDKN2A (cyclin dependent kinase inhibitor 2A)
- ENSG00000271040
- RPL30P3 (ribosomal protein L30 pseudogene 3)
- LRRC37A5P (leucine rich repeat containing 37 member A5, pseudogene)
- ENSG00000222448
- SLC24A1 (solute carrier family 24 member 1)
- ENSG00000249876
- ENSG00000230331
- SMG8 (SMG8 nonsense mediated mRNA decay factor)
- JPX (JPX transcript, XIST activator)
